trabecula morphogenesis (GO:0061383)
Rattus norvegicus, miEAA, GO Annotations indirect mature

microRNAs (2):
rno-miR-133a-5p, rno-miR-141-3p
